Organism: Mus musculus
Source: miEAA, GO Annotations indirect mature

microRNAs (5):
mmu-miR-1195 mmu-miR-298-5p mmu-miR-5135 mmu-miR-709 mmu-miR-759

microRNA set: meiotic gene conversion (GO:0006311)
